microRNA set: POLR3K
Species: Homo sapiens
Database: miEAA, NPInter mature

microRNAs (12):
hsa-miR-127-5p hsa-miR-136-3p hsa-miR-29a-5p hsa-miR-29b-2-5p hsa-miR-335-3p hsa-miR-370-3p hsa-miR-371a-3p hsa-miR-485-3p hsa-miR-486-3p hsa-miR-499a-3p hsa-miR-665 hsa-miR-6884-5p
